# Superficial cell, Esophagus

Organism: Mus musculus
Source: CellMarker 2.0
Tissue: Esophagus
Condition: normal

Marker genes (1):
- Cnfn (cornifelin): experiment (PMID 35443762)

Papers: Single cell transcriptomic analysis reveals cellular diversity of murine esophageal epithelium. Nature communications 2022 (PMID 35443762)
